KAT8
Homo sapiens, Harmonizome dataset NURSA Protein-Protein Interactions

K(lysine) acetyltransferase 8. This gene encodes a member of the MYST histone acetylase protein family. The encoded protein has a characteristic MYST domain containing an acetyl-CoA-binding site, a chromodomain typical of proteins which bind histones, and a C2HC-type zinc finger. Multiple transcript variants encoding different isoforms have been found for this gene. [provided by RefSeq, Feb 2012] (NCBI Entrez Gene Database, 84148)

Link: http://www.ncbi.nlm.nih.gov/gene/84148
Set type: interacting protein
Association: protein-protein associations by co-occurrence of proteins in complexes recovered using IP-MS
Measurement: protein complex by immuno-precipitation followed by mass spectrometry

Genes (1):
HMBOX1
